# Short QT Syndrome 1

Organism: Homo sapiens
Source: Rat Genome Database disease ontology annotations
Evidence codes: EXP inferred from experiment; IAGP association of genotype and phenotype

Genes annotated directly (2):
- KCNJ2 (potassium inwardly rectifying channel subfamily J member 2): IAGP from ClinVar PMID:11371347
- KCNH2 (potassium voltage-gated channel subfamily H member 2): EXP from CTD PMID:18724381; IAGP from OMIM; IAGP from ClinVar PMID:10483966; 20 more

Identifier: DOID:9005764
Synonyms: SHORT QT SYNDROME TYPE 1; SQT1
Parent terms: is a short QT syndrome; is a congenital heart disease
